GO term: vesicle cytoskeletal trafficking
Species: Bos taurus
Database: Gene Ontology annotations
Description: The directed movement of a vesicle along a cytoskeletal fiber such as a microtubule or and actin filament, mediated by motor proteins.
Identifier: GO:0099518
Synonyms: cytoskeletal fiber-based vesicle localization; vesicle cytoskeletal transport
Parent terms: is a cytoskeleton-dependent intracellular transport; is a establishment of vesicle localization
Child terms with annotated genes: vesicle transport along actin filament (2); vesicle transport along microtubule (28); synaptic vesicle cytoskeletal transport (14); dense core granule cytoskeletal transport (1)
Aspect: biological process
Evidence codes: IBA biological aspect of ancestor

Genes annotated directly (2):
- CCDC186 (coiled-coil domain containing 186): involved in, IBA
- F8A1 (coagulation factor VIII associated 1): involved in, IBA

Further genes annotated to more specific terms (30):
CLN3, BLOC1S3, DTNBP1, KIF5B, BICDL1, AP3S1, BLOC1S6, FYCO1, VAMP7, AP3S2, MYO5A, HTT, BICDL2, AP3B2, KIF5A, BLOC1S1, RAB1A, AP3D1, KIF16B, TRIM46, SNAPIN, AP3M2, AP3M1, HAP1, NDEL1,
BLOC1S2, AP3B1, TRAK2, FNBP1L, KIF1C
